MTG2
Homo sapiens, miEAA, miRTarBase mature

microRNAs (14):
hsa-miR-3115, hsa-miR-122-3p, hsa-miR-370-3p, hsa-miR-3157-5p, hsa-miR-6789-5p, hsa-miR-6824-5p, hsa-miR-769-5p, hsa-miR-6893-3p, hsa-miR-1976, hsa-miR-4279, hsa-miR-6778-3p, hsa-miR-6793-3p, hsa-miR-4278, hsa-miR-3977
